Transcription factor: GTF3A (general transcription factor IIIA)
Species: Homo sapiens
Database: TFLink, small-scale evidence

Targets (5):
- RAD51B (RAD51 paralog B): inferred by curator [TRRUST]; PMID 29087512, 9878257
- BAG3 (BAG cochaperone 3): inferred by curator [TRRUST]; PMID 19282432, 29087512
- FUS (FUS DNA/RNA binding protein): inferred by curator [TRRUST]; PMID 29087512, 12364590
- STAT1 (signal transducer and activator of transcription 1): inferred by curator [TRRUST]; PMID 29087512, 12364590
- ADM (adrenomedullin): inferred by curator [TRRUST]; PMID 29087512, 12630823
